UNCX (UNC homeobox)
Homo sapiens, DoRothEA, low-confidence levels D and E

Confidence scale: A (highest, curated) to E (lowest, predicted from motifs or co-expression)

Confidence E, positive mode of regulation (775):
GCG ZSCAN9 DEFB132 TMEM260 MTAP SPATA31D1 EYA2 SLC25A26 SPACA4 CFAP263 TKTL2 UGT2B7 CLCF1 AHSP CYP4X1 LCE1F MGA CCL11 H2AC6 NELL1 GOLGA6L2 TPT1 LEMD1 BPIFC NR0B1
ERN2 FOXL2 NKX2-3 MUC7 RGS7 TEK SLC5A8 RAB36 TSPAN18 HLA-DRB5 RFC3 PAX2 AMER3 JAK1 FRMPD2 KRT34 LPXN ETV1 ATOH1 GPRIN2 BAG4 TINAG ERVV-1 LYPD4 PPP1R17
RNF113B OTX2 SSUH2 ZNF559 WDR87 KRT74 GRIP1 FSCB PKMYT1 TUBA3E MS4A3 SLCO1A2 MYH9 CTDSPL2 LMAN1L CNGB1 SHROOM2 CNTNAP3B SNTG1 AR ATXN7 DAO INS MS4A6E PLCB1
MOBP HYAL3 KRTAP4-12 NFE2L1 OSBPL1A CDH8 VSTM1 CDC25B IGFL1 KRTAP11-1 DSG1 RRP1B CSTF2T DCAF5 BANF2 RSL24D1 CA10 FAM117A KLK4 PLPPR5 MIB2 TRIM5 CETN1 FSTL5 CACNG7
CDIN1 SPPL2C SLC46A3 CCR8 DDN ARHGAP33 NGB LRRC10 FEZF2 CCDC42 ZG16 TSBP1 ZNF611 SYNPO2L KRTAP4-7 RNF223 IRX1 RBM17 LCE2C UGT1A7 CYLC2 ARHGEF25 PDHA2 ANKS1A MOSPD2
FOXRED2 BPIFA1 BTBD3 UGT3A1 SLC26A10P HOPX THOC5 SYNGR4 CERS5 CCER1 DDX3Y PIRT WDFY4 WNT7A H2BC5 C18orf54 EHMT2 PAX3 SERPINB12 SOHLH1 C2orf80 MS4A8 DORIP1 NDUFA9 NEUROD6
SERPINA7 SMARCA2 OLFM3 CIBAR2 SERPINA4 C3orf62 PGLYRP4 TAF11 MBIP PLCZ1 NTS ADGRL3 CDH19 ZBTB3 PFDN4 TBATA GFOD1 CNOT3 CRY2 SPEM1 GOLGA4 TMEM235 GK2 F9 FAM120C
KRT6A OLIG2 DAZL ERG GJD2 ZYG11A ZNF727 MMP14 CSN1S1 TNFRSF21 PPARGC1A MARCHF11 MFSD12 HOXD13 PAFAH1B1 CTXN3 TRIM38 PRR9 TTLL12 SRP54 CHRM5 KRT10 PCDH11Y SLC15A5 PPDPFL
HLA-DRB1 NETO2 UGT2B10 SETD4 HBQ1 DEFA6 LMCD1 AASDH CCDC70 SQOR ZPBP TM4SF5 SLC6A20 RPTN PDE12 BNC2 MNS1 ITGAD KRT73 CFL2 SLCO1B3 CPN1 CPNE1 AFM DNAJC28
SPACA7 LCE1E SLC17A4 ZMYM2 OR5B12 STAC2 FETUB OR51A2 MIA ARSG PAQR9 OR1G1 NKX2-1 SLC35B1 FPR3 ARL14 TOP6BL SPEN CFAP61 PALB2 KLRC1 ISX RP1 SLC2A2 TMEM11
SLCO6A1 RALYL SRGAP3 NXPH1 AOC2 RBBP8 CTIF H4C12 SMR3B FOXA2 TAB1 PARP11 RNF122 NEMF HAND1 KRTAP2-1 PRODH2 OR4A47 DGKK KRT38 CA7 PPP1R2C FEZ2 IL36A SMARCC1
THSD7A HTR2C H2AC11 ZNF565 ZNRF4 C16orf78 AVP SYP AP1S2 GUCA2B BARHL1 OTOP2 CST9L PDYN ZSCAN32 NKTR KRTAP2-4 RSPH6A BMX C8B GABRA6 CDX2 PLXDC2 LCE6A CLEC11A
TPD52L3 PDPK1 LHX1 TRIM15 CRH FAM216B PLEKHH3 ZC3H13 LCE1D ZNF705A MDGA1 ANKEF1 TLX1 LCE2A GARIN3 KIAA0319 IVD GRM7 SERPINB3 LCE5A ERGIC3 PPP6R2 AGXT2 KIF18A VSTM2B
B4GALT2 SPACA3 IGFBP3 SAA4 SPRR2B NR2E1 FGFR1 RBMXL2 PXT1 ACSM1 ALPI MUC15 CACNG3 PDCD7 UMOD DNAJB8 CCPG1 SLITRK1 KRT35 CES1 CABS1 ZIC5 PSMG1 RERE NPHP4
AMY1B PCNX4 MMD2 CLPSL1 SEL1L2 NUP98 ADGB UMAD1 LANCL2 PMCH CSN3 CRPPA TMX1 RLBP1 KLK10 NAPG LUC7L SEMG1 CEP192 GABRA3 CDKL4 VRK2 LRTM2 ELF5 PSG5
SHROOM4 FNDC3A CHRNA2 SETD5 DDI1 SEL1L3 ETFBKMT SPATA19 ELMO1 OTOS MPP7 KIF2B TLK2 GTF3C2 BCL2L10 APOL3 NHLH2 ZNF780B OTOP3 SERBP1 SLAIN2 TMEM229A APOA4 ZNF705G BPIFA3
SSR1 MSI2 LRRC26 KRTAP3-3 DUOXA1 L3MBTL4 RPL17-C18orf32 C3orf22 KRTAP8-1 AIP U2AF1 GSTA3 ANKRD30A DNAI4 GARIN6 KRT83 PODNL1 UNC5D OVOL2 KCTD1 MT4 PPP2R5E SP1 SALL3 ANKRD34C
ANO3 PPP1R8 UGT2A3 KHSRP EIF4G3 CIMIP1 DMRTC2 CLRN3 CHADL ATP5F1B ZNF652 CYLC1 CASR TFAP2B MBL2 OR6C3 IKZF4 PSMA8 MTRNR2L10 KPLCE LRRC14B DPPA3 OGDHL PTH DMRTB1
KRT33A LRFN2 PRR35 RPL10L DEFA1B HNRNPR SPMAP2 MRTFA ZNF596 CAPSL SLCO1B1 ACTL9 SOX5 PDCL2 ZNG1E HORMAD2 ADGRG7 LCE3D YTHDC1 FGL1 TMPRSS11F KDM1B CHD9 HBM HTR4
MS4A15 UGT3A2 MPDZ FYB1 KRT75 TMEM270 BRF2 ANGPTL3 GRM4 TDRD3 GSPT2 PRPS2 SPINK4 KRTAP4-8 CIMIP4 RAB4B SPATA3 LCP1 MYOM1 CT62 UNC13B MID1 TCERG1L LGALS9C LY6G5C
ENPP4 MYOD1 DUSP7 KRT86 ZNG1A AWAT2 RNASE9 FSHB MED18 DNAJC22 CCDC171 DEFB123 PPP4R1 ASIC1 TMEM62 GABRQ CDC27 NIPA2 C5orf46 IL36G GABRA1 IGFBP1 TCTA ZPBP2 ATP12A
LCE2D SPEM2 SLC14A2 DENND4A ATF7IP POMGNT2 MED14 SLC30A10 INSM1 MROH2A ARPP21 XKR7 ZNF211 EPDR1 LCE1A DNAH12 SAMSN1 CAMTA2 GGTLC1 SERTM2 CFHR5 IL11RA NBAS SPMIP9 REG4
DBNDD2 ADAM30 GPR6 KRTAP10-8 CLC CHN2 PADI3 DHRS7C MS4A12 UFM1 ZNF728 OR7A17 HDAC9 SLC2A13 MBTPS2 SNRPN CYP11B2 NR0B2 SLC22A6 CENPC TMCO5A ZNF624 ZNF213 CARD10 ITSN1
ABHD16B TEX101 ERMAP IQCF3 SERPINB4 ACTL6B BRINP3 SEMG2 LHFPL3 NUBPL OR11A1 PDE3A CCDC33 FBXO11 NEUROD1 KIAA1217 DMRT1 MLLT10 CCDC187 GH2 ABCG8 IL37 RPL17 UBR2 LMOD2
C8A KAT7 SPACA1 TRDMT1 DEFB119 LIMCH1 RNF111 RIT2 ZNF528 RADIL MYCN CLEC2A ZFP64 KIRREL2 SLC25A31 SSTR3 KRT32 HCRT TMPRSS11A DTNB C1orf94 CRYZL1 SERPINB11 OR6C76 LCN8
SERPINA6 KRTAP4-6 SPRR4 PSMC3 SOCS7 UNC93A STATH DOCK7 SPRED2 SLC17A6 SIX6 PIK3CD PIERCE2 HPCAL1 MSH2 KRTAP1-3 SPATA16 SNRPD1 DLL3 PRNP MUC17 PDIA3 APOF HTR5A SHISA8
BDNF APOA5 CCDC185 MYH8 KRTAP9-4 C12orf42 PPP1R36 LGALS9B MLIP TEX55 SMARCE1 ZNF177 RAET1L TMEM72 GARIN5B KRTAP4-9 OR2B2 PSG4 PTK7 ARSF EGR4 PRP4K OSBPL9 PROKR2 HAO1
TBC1D1 CNTN5 ZSCAN26 TMIGD1 ZHX3 DNAAF5 TCF4 PITPNB MYO18B SFTA3 GAD2 ZMPSTE24 BPIFB2 SEC22C DCTN5 AHDC1 SARAF GTSF1L ASB10 SAA2-SAA4 ZNF568 SBK2 KRTAP1-5 TCL1A PLEKHA5
TMEM196 KRTAP9-3 CEP15 SYNRG CAMTA1 GPR176 FAM187B ANKRD34B OGDH ODAM PDS5A ACTRT2 GABRG2 RTN1 OR8S1 MUC16 BNIP5 IL23R ANGPT2 SGCZ PKDREJ FMR1NB COL6A5 SPZ1 PVALB
BARHL2 SI SLC32A1 SERPINA11 GNG13 NDUFAF7 LRRN4 RPP21 CYP4F2 GALNTL5 KASH5 SLC10A2 HLA-DQB1 RBBP8NL MBD2 MAEA C1orf105 POU3F4 PGLYRP2 CNPY1 KRT82 MCM3AP FAM25A KRTAP6-2 NKX2-2
CACNG2 KRT25 MSGN1 ALKBH5 TBC1D21 DEFA4 SIM1 KRTAP3-2 ZIC4 SFTPA2 HOXC13 FIGNL2 ADAM2 KRTAP1-1 HYAL1 ZIC3 TTLL6 HOXA13 DMTN KHDRBS1 TBR1 RALGAPA2 C1QL2 LHX3 MED15
